Gene list: protein-dna complex
Species: Homo sapiens
Database: Harmonizome dataset GO Cellular Component Annotations 2015
Description: A macromolecular complex containing both protein and DNA molecules. (Gene Ontology, GO_0032993)
Link: http://amigo.geneontology.org/amigo/term/GO:0032993
Set type: cellular component

Genes (89):
H2BC14, HHEX, H2BC17, H2AC14, H2BW1, TNP1, H2BC5, CENPA, H2BC18, H2AZ1, H2BC3, H1-4, LOC102724334, PRM2, HMGA2, H4C7, TCF3, H2BC13, KCNIP3, H1-0, TERF1, IRF4, TINF2, TEN1, NFYC,
H1-10, H2BC12, HP1BP3, MYOG, H2AB1, PRIM1, H2AC1, H3-5, H2BC11, CTC1, DDIT3, H2AC6, SP1, PRM1, CTNNB1, TERF2IP, LEF1, PAX2, ATF6B, NFYA, SHPRH, H2BC1, KAT6A, H2BC9, HOXA11,
H1-6, MED1, NFE2L2, H2AZ2, MACROH2A1, H1-8, XRCC6, NFYB, H3-4, TCF7L2, KAT6B, TERT, H1-3, CDC45, JUP, STN1, H2BW2, H2BC21, H2AC12, H2AX, H2BC15, H2AC25, H2BC26, XRCC5, ACD,
MACROH2A2, TNP2, H2AJ, H1-1, H2AC21, H1-2, TERF2, H2AC20, PRIM2, SOX12, H1-5, MPHOSPH8, POT1, H2AC7
